Structure: pineal complex
Species: Danio rerio
Database: Alliance of Genome Resources curated wild-type expression
Identifier: ZFA:0001359
Parent terms: is a anatomical entity; is a anatomical group; part of epithalamus
Child terms with annotated genes: epiphysis (607); epiphyseal stalk (1); parapineal organ (12)
Aspect: zebrafish anatomy
Further genes annotated only to more specific terms: 582

Genes expressed here (41):
- fgf8a (fibroblast growth factor 8a): (Pharyngula:Prim-5, RNA in situ) PMID:24184636
- gngt2b (G protein subunit gamma transducin 2b): (Hatching:Long-pec, RNA in situ) PMID:25806532; (Pharyngula:Prim-25, RNA in situ) PMID:25806532
- gfi1ab (growth factor independent 1A transcription repressor b): (Larval:Protruding-mouth, RNA in situ) PMID:29945867
- gnb3b (G protein subunit beta 3b): (Pharyngula:Prim-5, RNA in situ) PMID:25806532; (Pharyngula:Prim-25, RNA in situ) PMID:25806532
- irbpl (interphotoreceptor retinoid-binding protein like): (Larval:Protruding-mouth, RNA in situ) PMID:17200656
- otx5 (orthodenticle homolog 5): (Larval:Day 4, RNA in situ) PMID:11753388; (Larval:Day 4, RNA in situ) PMID:23734103; 21 more
- tph1a (tryptophan hydroxylase 1 (tryptophan 5-monooxygenase) a): (Larval:Protruding-mouth, RNA in situ) PMID:29945867
- cxcr4b (C-X-C motif chemokine receptor 4b): (Pharyngula:Prim-25, RNA in situ) PMID:24184636
- gnat1 (G protein subunit alpha transducin 1): (Pharyngula:Prim-25, RNA in situ) PMID:25806532; (Adult, RNA in situ) PMID:25806532; 2 more
- noto (notochord homeobox): (Pharyngula:Prim-5, RNA in situ) PMID:29945867; (Pharyngula:Prim-5, RNA in situ) PMID:18385257; 5 more
- otomp (otolith matrix protein): (Pharyngula:Prim-5, RNA in situ) PMID:25173875
- asip2b (agouti signaling protein, nonagouti homolog (mouse) 2b): (Larval:Protruding-mouth, RNA in situ) PMID:29945867
- cdh6 (cadherin 6): (Pharyngula:Prim-15, RNA in situ) PMID:16488669
- tbx2b (T-box transcription factor 2b): (Pharyngula:Prim-5, RNA in situ) PMID:27317804; (Segmentation:14-19 somites, RNA in situ) PMID:24184636; 9 more
- fgf17 (fibroblast growth factor 17): (Pharyngula:Prim-5, RNA in situ) PMID:23250206
- aipl2: (Larval:Protruding-mouth, RNA in situ) PMID:28378769
- sox1a (SRY-box transcription factor 1a): (Pharyngula:Prim-15, RNA in situ) PMID:31373552; (Pharyngula:Prim-15, RNA in situ) PMID:24184636; 1 more
- aanat2 (aralkylamine N-acetyltransferase 2): (Hatching:Long-pec, RNA in situ) PMID:10499549; (Hatching:Long-pec, RNA in situ) PMID:20920793; 12 more
- rbp3 (retinol binding protein 3): (Larval:Day 4, RNA in situ) PMID:11753388; (Larval:Protruding-mouth, RNA in situ) PMID:11753388; 1 more
- bsx (brain specific homeobox): (Segmentation:20-25 somites, RNA in situ) PMID:29945867; (Segmentation:10-13 somites, RNA in situ) PMID:29945867; 6 more
- rdh5 (retinol dehydrogenase 5 (11-cis/9-cis)): (Pharyngula:Prim-25, RNA in situ) PMID:25173875; (Pharyngula:Prim-5, RNA in situ) PMID:25173875; 1 more
- etv5b (ETS variant transcription factor 5b): (Pharyngula:Prim-15, RNA in situ) PMID:23250206; (Pharyngula:Prim-5, RNA in situ) PMID:23250206; 1 more
- elavl3 (ELAV like RNA binding protein 3): (Larval:Protruding-mouth, RNA in situ) PMID:29945867
- ndr2 (nodal-related 2): (Pharyngula:Prim-5, RNA in situ) PMID:18041921
- gnat2 (G protein subunit alpha transducin 2): (Larval:Protruding-mouth, RNA in situ) PMID:25806532; (Pharyngula:Prim-5, RNA in situ) PMID:25806532; 3 more
- nptx2b (neuronal pentraxin IIb): (Hatching:Long-pec, RNA in situ) PMID:20920793; (Adult, RNA in situ) PMID:20920793
- gnb3a (G protein subunit beta 3a): (Pharyngula:Prim-5, RNA in situ) PMID:25806532; (Larval:Day 5, RNA in situ) PMID:25806532; 1 more
- gngt2a (G protein subunit gamma transducin 2a): (Pharyngula:Prim-25, RNA in situ) PMID:25806532; (Pharyngula:Prim-25, RNA in situ) PMID:25173875; 5 more
- exorh (extra-ocular rhodopsin): (Larval:Protruding-mouth, RNA in situ) PMID:29945867; (Pharyngula:Prim-5, RNA in situ) PMID:18041921
- rgra (retinal G protein coupled receptor a): (Pharyngula:Prim-25, RNA in situ) PMID:25173875; (Hatching:Long-pec, RNA in situ) PMID:25173875; 1 more
- gngt1 (G protein subunit gamma transducin 1): (Pharyngula:Prim-5, RNA in situ) PMID:25806532; (Pharyngula:Prim-5, RNA in situ) PMID:25173875; 5 more
- nr2e3 (nuclear receptor subfamily 2, group E, member 3): (Pharyngula:Prim-5, RNA in situ) PMID:27317804; (Pharyngula:Prim-5, RNA in situ) PMID:24184636; 1 more
- gnb1a (G protein subunit beta 1a): (Pharyngula:Prim-25, RNA in situ) PMID:25806532; (Pharyngula:Prim-5, RNA in situ) PMID:25806532; 2 more
- neurod1 (neuronal differentiation 1): (Pharyngula:Prim-5, RNA in situ) PMID:24184636
- ar (androgen receptor): (Larval:Protruding-mouth, RNA in situ) PMID:18816841
- lhx4 (LIM homeobox 4): (Pharyngula:Prim-5, RNA in situ) PMID:27941970
- lhx2b (LIM homeobox 2b): (Pharyngula:Prim-15, RNA in situ) PMID:29945867
- fgfr4 (fibroblast growth factor receptor 4): (Pharyngula:Prim-25, RNA in situ) PMID:19146810
- nr1d1 (nuclear receptor subfamily 1, group d, member 1): (Larval:Protruding-mouth, RNA in situ) PMID:11753388; (Larval:Day 4, RNA in situ) PMID:11753388
- crx (cone-rod homeobox): (Hatching:Long-pec, RNA in situ) PMID:11753388; (Pharyngula:Prim-5, RNA in situ) PMID:24184636
- dbx1b (developing brain homeobox 1b): (Pharyngula:Prim-5, RNA in situ) PMID:24184636
